C-type lectin receptor signaling pathway
Gallus gallus, miEAA, KEGG mature

microRNAs (2):
gga-miR-130a-3p, gga-miR-221-3p
